Gene list: fact complex
Species: Homo sapiens
Database: Harmonizome dataset GO Cellular Component Annotations 2015
Description: An abundant nuclear complex, which was originally identified in mammalian systems as a factor required for transcription elongation on chromatin templates. The FACT complex has been shown to destablilize the interaction between the H2A/H2B dimer and the H3/H4 tetramer of the nucleosome, thus reorganizing the structure of the nucleosome. In this way, the FACT complex may play a role in DNA replication and other processes that traverse the chromatin, as well as in transcription elongation. FACT is composed of two proteins that are evolutionarily conserved in all eukaryotes and homologous to mammalian Spt16 and SSRP1. In metazoans, the SSRP1 homolog contains an HMG domain; however in fungi and protists, it does not. For example, in S. cerevisiae the Pob3 protein is homologous to SSRP1, but lacks the HMG chromatin binding domain. Instead, the yFACT complex of Spt16p and Pob3p, binds to nucleosomes where multiple copies of the HMG-domain containing protein Nhp6p have already bound, but Nhp6p does not form a stable complex with the Spt16p/Pob3p heterodimer. (Gene Ontology, GO_0035101)
Link: http://amigo.geneontology.org/amigo/term/GO:0035101
Set type: cellular component

Genes (2):
- MMS22L (MMS22 like, DNA repair protein)
- TONSL (tonsoku like, DNA repair protein)
